disulfide oxidoreductase activity (GO:0015036)
Caenorhabditis elegans, WormEnrichr library Coexpression Predicted GO Molecular Function 2018

Set type: genes predicted for the term from their co-expression with genes already linked to it

Genes (169):
aakb-1, aat-1, acsd-1, agt-1, alkb-1, anat-1, arl-5, arx-3, arx-5, arx-7, asd-2, B0336.13, bli-5, bpnt-1, C01G10.7, C25H3.14, C36E6.2, C47G2.3, C56E6.2, cdd-1, ceh-16, ceh-88, cht-4, chw-1, cmd-1,
cnb-1, coq-3, cwn-2, cyn-5, cyn-6, dhs-29, djr-1.1, dnj-21, dsh-1, dtmk-1, eat-16, ech-6, efn-2, eif-3.K, elt-6, emg-1, exc-4, F10E9.4, F23C8.13, F26D11.1, F35H10.5, F36D4.4, F37F2.2, F45H10.2, F49C12.12,
F54E7.9, F56C11.3, fkb-1, fkb-2, flh-2, frh-1, fut-6, gtf-2A2, hap-1, his-35, his-71, hpo-18, hut-1, ife-2, iffb-1, inx-17, isp-1, let-381, lhpp-1, lin-1, lin-26, lin-3, lsm-3, lsm-4, lsm-5,
ltah-1.1, M02B7.2, M176.4, mab-5, mai-2, mals-1, mgl-1, mig-2, mrpl-13, mrpl-16, mtq-2, mxl-1, nape-1, ndx-4, nstp-6, nsy-4, nuaf-6, nxt-1, pct-1, popl-4, pptr-1, psme-3, ptp-4A2, R05D3.6, R06C1.4,
R08D7.7, R12E2.11, R12E2.13, rab-19, ral-1, rfk-1, rib-1, rnf-121, rnf-5, rnh-1.0, rpb-10, rpb-11, rpb-12, rpb-9, rpc-11, rpl-37.1, rpl-37.2, rps-29, sdhd-1, sec-61.B, sec-61.G, sek-3, set-29, slc-25A10, snr-5,
snu-13, sqv-3, src-2, strm-1, sucl-1, sym-2, T27E9.2, taf-13, tag-96, timp-1, tin-10, tin-13, tmd-2, tomm-20, tppp-1, trpp-5, tsen-34, twk-18, twk-49, ubc-13, ubc-14, ubc-16, ubc-19, ubh-1, ucr-11,
ufc-1, ugt-50, ugt-60, unc-129, unc-97, vha-10, vha-2, vhl-1, wah-1, wht-1, Y22D7AL.10, Y48A6B.3, Y53F4B.20, Y54E10A.10, Y54G11A.9, Y57G11C.33, Y82E9BR.14, ZC250.2, znf-593
